# cellular response to insulin stimulus (GO:0032869)

Organism: Rattus norvegicus
Source: miEAA, GO Annotations indirect mature

microRNAs (45):
- rno-miR-7b
- rno-miR-351-5p
- rno-miR-145-5p
- rno-miR-93-5p
- rno-miR-378a-3p
- rno-miR-320-3p
- rno-miR-29a-3p
- rno-miR-190a-5p
- rno-miR-106b-5p
- rno-miR-26a-5p
- rno-miR-103-3p
- rno-miR-338-3p
- rno-miR-18a-5p
- rno-miR-290
- rno-miR-133a-3p
- rno-miR-107-3p
- rno-miR-216a-5p
- rno-miR-1-3p
- rno-miR-133b-3p
- rno-miR-212-3p
- rno-miR-200b-5p
- rno-miR-433-3p
- rno-miR-29c-3p
- rno-miR-27b-3p
- rno-miR-139-5p
- rno-miR-200a-5p
- rno-miR-16-5p
- rno-miR-132-3p
- rno-miR-206-3p
- rno-miR-21-5p
- rno-let-7a-5p
- rno-miR-29b-3p
- rno-miR-98-5p
- rno-miR-450a-5p
- rno-miR-7a-5p
- rno-miR-144-3p
- rno-miR-25-3p
- rno-miR-30a-5p
- rno-miR-27a-3p
- rno-miR-27a-5p
- rno-miR-21-3p
- rno-miR-19b-3p
- rno-miR-200c-5p
- rno-miR-34a-5p
- rno-miR-26b-5p
